Factor: N (Notch)
Species: Drosophila melanogaster
Database: GTRD 18.06
Method: at least one ChIP-seq meta-cluster of the factor in the promoter, -1000 to +100 bp from the transcription start site

Bound genes (17):
cana, CG13707, CG14464, CG40228, CG41378, cmet, Crk, Dbp80, FBgn0284250, Fis1, Indy, lncRNA:CR32027, MED21, Rnf11, RpL38, Yeti, Zip102B
